Transcription factor: RBFOX2 (RNA binding fox-1 homolog 2)
Organism: Homo sapiens
Source: TFLink, small- and large-scale evidence (part 3 of 4)

Targets, continued:
MTRFR, MTRR, MTSS1, MTSS2, MTTP, MTURN, MTUS1, MTX1, MTX2, MUC1, MUC12, MUL1, MUS81, MUTYH, MVB12A, MVB12B, MVD, MVK, MVP, MX1, MXD1, MXD3, MXD4, MXI1, MXRA7,
MXRA8, MYADM, MYB, MYBBP1A, MYBL1, MYBL2, MYBPHL, MYC, MYCBP, MYCBP2, MYCL, MYD88, MYDGF, MYEF2, MYEOV, MYG1, MYH10, MYH14, MYH9, MYL11, MYL12A, MYL12B, MYL5, MYL6, MYL6B,
MYL9, MYLIP, MYNN, MYO10, MYO15A, MYO15B, MYO18A, MYO18B, MYO19, MYO1B, MYO1C, MYO1D, MYO1E, MYO1F, MYO5A, MYO5B, MYO5C, MYO6, MYO7A, MYO9A, MYO9B, MYOM2, MYOM3, MYORG, MYPOP,
MYRF, MYRIP, MYSM1, MZF1, MZT1, MZT2A, MZT2B, N4BP1, N4BP2, N4BP2L2, NAA10, NAA11, NAA15, NAA16, NAA20, NAA25, NAA30, NAA35, NAA38, NAA40, NAA50, NAA60, NAA80, NAAA, NAALAD2,
NAB1, NAB2, NABP1, NABP2, NACA, NACC1, NACC2, NADK, NADK2, NADSYN1, NAE1, NAF1, NAGA, NAGK, NAGLU, NAGPA, NAGS, NAIF1, NALF2, NAMPT, NANOS1, NANOS3, NANP, NANS, NAP1L1,
NAP1L4, NAPA, NAPB, NAPEPLD, NAPG, NAPRT, NARF, NARS1, NARS2, NASP, NAT1, NAT10, NAT14, NAT9, NATD1, NAV2, NAXD, NAXE, NBAS, NBDY, NBEA, NBEAL1, NBEAL2, NBN, NBPF1,
NBPF11, NBPF12, NBPF14, NBPF15, NBPF19, NBPF26, NBPF3, NBPF9, NBR1, NCAM2, NCAPD2, NCAPD3, NCAPG, NCAPG2, NCAPH, NCAPH2, NCBP1, NCBP2, NCBP2AS2, NCBP3, NCDN, NCEH1, NCF2, NCK1, NCK2,
NCKAP1, NCKAP5L, NCKIPSD, NCLN, NCMAP, NCOA1, NCOA2, NCOA3, NCOA4, NCOA5, NCOA6, NCOA7, NCOR1, NCOR2, NCR1, NCR3LG1, NCSTN, NDC80, NDE1, NDEL1, NDFIP1, NDFIP2, NDOR1, NDRG1, NDRG2,
NDRG3, NDST1, NDST2, NDUFA10, NDUFA11, NDUFA12, NDUFA13, NDUFA2, NDUFA3, NDUFA5, NDUFA6, NDUFA7, NDUFA8, NDUFA9, NDUFAB1, NDUFAF1, NDUFAF2, NDUFAF3, NDUFAF4, NDUFAF5, NDUFAF6, NDUFAF7, NDUFAF8, NDUFB1, NDUFB10,
NDUFB11, NDUFB2, NDUFB3, NDUFB4, NDUFB5, NDUFB6, NDUFB7, NDUFB8, NDUFB9, NDUFC1, NDUFC2, NDUFC2-KCTD14, NDUFS1, NDUFS2, NDUFS3, NDUFS6, NDUFS7, NDUFS8, NDUFV1, NDUFV2, NDUFV3, NEBL, NECAB2, NECAB3, NECAP1,
NECAP2, NECTIN1, NECTIN2, NECTIN3, NEDD1, NEDD4, NEDD4L, NEDD8, NEDD8-MDP1, NEFH, NEGR1, NEIL1, NEIL2, NEIL3, NEK1, NEK10, NEK11, NEK2, NEK4, NEK5, NEK6, NEK7, NEK8, NEK9, NELFA,
NELFB, NELFCD, NELFE, NEMF, NEMP1, NEMP2, NENF, NEO1, NET1, NETO2, NEU1, NEU3, NEU4, NEURL1B, NEURL2, NEURL3, NEURL4, NEUROD4, NEXN, NF1, NF2, NFAT5, NFATC1, NFATC2, NFATC2IP,
NFATC3, NFATC4, NFE2, NFE2L1, NFE2L2, NFE2L3, NFIA, NFIB, NFIC, NFIL3, NFIX, NFKB1, NFKB2, NFKBIA, NFKBIB, NFKBID, NFKBIE, NFKBIL1, NFKBIZ, NFRKB, NFS1, NFU1, NFX1, NFXL1, NFYA,
NFYB, NFYC, NGDN, NGEF, NGFR, NGLY1, NGRN, NHEJ1, NHERF1, NHERF2, NHLH1, NHLRC1, NHLRC2, NHLRC3, NHLRC4, NHP2, NHSL1, NHSL3, NIBAN1, NIBAN2, NIBAN3, NICN1, NICOL1, NID1, NIF3L1,
NIFK, NIN, NINJ1, NINL, NIP7, NIPA1, NIPA2, NIPAL1, NIPAL2, NIPAL3, NIPBL, NIPSNAP1, NIPSNAP2, NIPSNAP3A, NIPSNAP3B, NISCH, NIT1, NIT2, NKAIN1, NKAIN4, NKAP, NKAPD1, NKD1, NKD2, NKIRAS1,
NKIRAS2, NKPD1, NKRF, NKTR, NKX2-5, NKX3-1, NKX3-2, NLE1, NLGN2, NLGN3, NLGN4Y, NLK, NLN, NLRC5, NLRP1, NLRP14, NLRP2, NLRP7, NLRX1, NMB, NMD3, NME1, NME2, NME3, NME4,
NME6, NME9, NMNAT1, NMNAT3, NMRAL1, NMRK1, NMT1, NMT2, NMU, NMUR1, NNMT, NNT, NOA1, NOAZFP, NOB1, NOC2L, NOC3L, NOC4L, NOCT, NOD1, NOL10, NOL11, NOL3, NOL4L, NOL7,
NOL8, NOL9, NOLC1, NOM1, NOMO1, NOMO2, NOMO3, NONO, NOP10, NOP14, NOP16, NOP2, NOP53, NOP56, NOP58, NOP9, NOPCHAP1, NOS1AP, NOS3, NOSIP, NOTCH2, NOTCH2NLA, NOTCH3, NOTUM, NOVA1,
NOXA1, NOXO1, NPAS1, NPAS2, NPAT, NPB, NPC1, NPC1L1, NPC2, NPDC1, NPEPPS, NPHP1, NPHP3, NPHP4, NPHS1, NPIPB2, NPL, NPLOC4, NPM1, NPM2, NPM3, NPPC, NPRL2, NPRL3, NPTN,
NPTX1, NPTXR, NPW, NQO1, NQO2, NR1D1, NR1D2, NR1H2, NR1H3, NR1H4, NR1I3, NR2C1, NR2C2, NR2C2AP, NR2E1, NR2F1, NR2F2, NR2F6, NR3C1, NR3C2, NR4A1, NR4A2, NR4A3, NR5A1, NR5A2,
NR6A1, NRARP, NRAS, NRBF2, NRBP1, NRBP2, NRDC, NRDE2, NREP, NRF1, NRG2, NRIP1, NRIP3, NRL, NRM, NRN1, NRN1L, NRP1, NRP2, NRROS, NRSN2, NSA2, NSD2, NSD3, NSDHL,
NSFL1C, NSL1, NSMAF, NSMCE1, NSMCE2, NSMCE3, NSMCE4A, NSMF, NSRP1, NSUN2, NSUN3, NSUN4, NSUN5, NSUN6, NSUN7, NT5C, NT5C2, NT5C3A, NT5C3B, NT5DC1, NT5DC2, NT5DC3, NT5DC4, NT5E, NT5M,
NTAN1, NTAQ1, NTHL1, NTMT1, NTNG2, NTPCR, NTRK1, NUAK2, NUB1, NUBP2, NUBPL, NUCB1, NUCB2, NUCKS1, NUCLEOLIN, NUDC, NUDCD1, NUDCD2, NUDCD3, NUDT1, NUDT13, NUDT15, NUDT16, NUDT16L1, NUDT17,
NUDT18, NUDT19, NUDT2, NUDT21, NUDT22, NUDT3, NUDT4, NUDT4B, NUDT5, NUDT6, NUDT7, NUDT8, NUDT9, NUF2, NUFIP1, NUFIP2, NUMA1, NUMB, NUMBL, NUP107, NUP133, NUP153, NUP155, NUP160, NUP188,
NUP205, NUP210, NUP214, NUP35, NUP37, NUP42, NUP43, NUP50, NUP54, NUP58, NUP62, NUP62CL, NUP85, NUP88, NUP93, NUP98, NUPR1, NUS1, NUSAP1, NUTF2, NUTM1, NVL, NXF1, NXN, NXPE3,
NXPH3, NXT1, NXT2, NYAP1, OAF, OARD1, OAS2, OAS3, OAT, OAZ1, OAZ2, OAZ3, OBI1, OBSCN-AS1, OBSL1, OCEL1, OCIAD1, OCLN, OCRL, ODAD1, ODAM, ODC1, ODF2, ODR4, OFD1,
OGA, OGDH, OGFOD1, OGFOD2, OGFOD3, OGFR, OGG1, OGT, OIP5, OLA1, OLFM2, OLFML2A, OLFML2B, OMA1, ONECUT1, ONECUT2, OPA1, OPA3, OPHN1, OPLAH, OPN3, OPRL1, OPTN, OR51B5, ORAI1,
ORAI3, ORC1, ORC2, ORC3, ORC4, ORC5, ORC6, ORMDL1, ORMDL3, OS9, OSBP, OSBP2, OSBPL10, OSBPL11, OSBPL1A, OSBPL2, OSBPL3, OSBPL5, OSBPL6, OSBPL7, OSBPL8, OSBPL9, OSCAR, OSCP1, OSER1,
OSGEP, OSGEPL1, OSGIN2, OSM, OSMR, OSR1, OSR2, OST4, OSTC, OSTF1, OSTM1, OTOP2, OTUB1, OTUB2, OTUD1, OTUD3, OTUD4, OTUD5, OTUD6B, OTUD7A, OTUD7B, OTULIN, OTX1, OVCA2, OXA1L,
OXCT1, OXLD1, OXNAD1, OXR1, OXSM, OXSR1, OXTR, P2RX1, P2RX4, P2RX6, P2RX7, P2RY11, P2RY2, P2RY6, P3H1, P3H3, P3H4, P4HA1, P4HA2, P4HA3, P4HB, P4HTM, PA2G4, PAAF1, PAAT,
PABIR1, PABIR2, PABIR3, PABPC1, PABPC1L, PABPC4, PABPC4L, PABPN1, PACC1, PACRG, PACRGL, PACS1, PACS2, PACSIN2, PACSIN3, PADI4, PAF1, PAFAH1B1, PAFAH1B2, PAFAH1B3, PAFAH2, PAG1, PAICS, PAIP1, PAIP2,
PAIP2B, PAK1, PAK1IP1, PAK2, PAK4, PAK6, PALB2, PALD1, PALLD, PALM2AKAP2, PALS1, PALS2, PAM, PAM16, PAN2, PAN3, PANK1, PANK2, PANK3, PANK4, PANX1, PAOX, PAPOLA, PAPOLG, PAPSS1,
PAPSS2, PAQR3, PAQR4, PAQR6, PAQR8, PAQR9, PARD3, PARD3B, PARD6A, PARD6B, PARG, PARK7, PARL, PARN, PARP1, PARP10, PARP11, PARP12, PARP14, PARP16, PARP2, PARP3, PARP6, PARP9, PARPBP,
PARS2, PARVA, PARVB, PASK, PATJ, PATL1, PATL2, PATZ1, PAWR, PAX6, PAX9, PAXBP1, PAXIP1, PAXX, PBDC1, PBK, PBRM1, PBX2, PBX3, PBX4, PC, PCBD1, PCBD2, PCBP1, PCBP2,
PCBP4, PCCA, PCCB, PCDH1, PCDH10, PCDH9, PCDHB2, PCED1A, PCED1B, PCF11, PCGF1, PCGF2, PCGF3, PCGF5, PCGF6, PCID2, PCIF1, PCK2, PCLAF, PCM1, PCMT1, PCMTD1, PCMTD2, PCNA, PCNP,
PCNT, PCNX1, PCNX3, PCNX4, PCOLCE, PCOLCE2, PCSK1N, PCSK4, PCSK5, PCSK6, PCSK7, PCSK9, PCTP, PCYOX1, PCYOX1L, PCYT1A, PCYT2, PDAP1, PDCD10, PDCD11, PDCD2, PDCD2L, PDCD4, PDCD5, PDCD6,
PDCD6IP, PDCD7, PDCL, PDCL3, PDE11A, PDE1B, PDE3B, PDE4A, PDE4D, PDE4DIP, PDE5A, PDE6D, PDE7A, PDE8A, PDE9A, PDF, PDGFA, PDGFB, PDGFC, PDGFRB, PDHA1, PDHX, PDIA3, PDIA4, PDIA5,
PDIA6, PDIK1L, PDK1, PDK2, PDK3, PDK4, PDLIM1, PDLIM2, PDLIM3, PDLIM4, PDLIM5, PDLIM7, PDP1, PDP2, PDPK1, PDPR, PDS5A, PDS5B, PDSS1, PDSS2, PDX1, PDXDC1, PDXK, PDXP, PDZD11,
PDZD7, PDZD8, PDZD9, PEA15, PEAK1, PEAK3, PEBP4, PECAM1, PECR, PEDS1, PEDS1-UBE2V1, PEF1, PEG10, PEG3, PELI1, PELI2, PELI3, PELO, PELP1, PEMT, PEPD, PER1, PER2, PER3, PERP,
PES1, PET100, PET117, PEX1, PEX10, PEX11A, PEX11B, PEX11G, PEX12, PEX13, PEX14, PEX16, PEX19, PEX2, PEX26, PEX3, PEX39, PEX5, PEX6, PFAS, PFDN2, PFDN4, PFDN5, PFKFB2, PFKFB3,
PFKFB4, PFKL, PFKM, PFKP, PFN1, PFN2, PFN4, PGAM1, PGAM5, PGAP1, PGAP2, PGAP3, PGAP4, PGAP6, PGBD1, PGBD2, PGBD3, PGBD4, PGCKA1, PGD, PGF, PGGHG, PGGT1B, PGK1, PGLS,
PGM1, PGM2, PGM2L1, PGM3, PGP, PGPEP1, PGRMC1, PGRMC2, PGS1, PHACTR2, PHACTR4, PHAF1, PHAX, PHB1, PHB2, PHC1, PHC2, PHC3, PHETA1, PHF1, PHF10, PHF11, PHF12, PHF13, PHF14,
PHF19, PHF2, PHF20, PHF20L1, PHF21A, PHF23, PHF3, PHF5A, PHF6, PHF7, PHF8, PHGDH, PHIP, PHKA1, PHKA2, PHKB, PHKG2, PHLDA1, PHLDA2, PHLDA3, PHLDB1, PHLDB2, PHLDB3, PHLPP1, PHLPP2,
PHOSPHO2, PHPT1, PHRF1, PHTF1, PHTF2, PHYH, PHYHD1, PHYHIP, PHYHIPL, PHYKPL, PI4K2A, PI4KA, PI4KB, PIAS1, PIAS2, PIAS3, PIAS4, PIBF1, PICALM, PICK1, PIDD1, PIERCE1, PIERCE2, PIEZO1, PIEZO2,
PIF1, PIGA, PIGB, PIGBOS1, PIGC, PIGG, PIGH, PIGL, PIGM, PIGN, PIGO, PIGP, PIGQ, PIGS, PIGT, PIGU, PIGV, PIGW, PIGX, PIGZ, PIH1D1, PIH1D2, PIK3AP1, PIK3C2A, PIK3C2B,
PIK3C3, PIK3CA, PIK3CB, PIK3CD, PIK3IP1, PIK3R1, PIK3R2, PIK3R3, PIK3R4, PIKFYVE, PILRB, PIM1, PIM2, PIM3, PIMREG, PIN1, PIN4, PINK1, PINX1, PIP4K2A, PIP4K2B, PIP4K2C, PIP4P1, PIP4P2, PIP5K1B,
PIP5K1C, PIP5KL1, PIPOX, PIR, PISD, PITHD1, PITPNA, PITPNB, PITPNC1, PITPNM1, PITPNM2, PITRM1, PITX1, PITX3, PIWIL4, PJA1, PJA2, PJVK, PKD1, PKD1L2, PKD2, PKD2L2, PKDCC, PKIB, PKIG,
PKLR, PKM, PKMYT1, PKN1, PKN2, PKN3, PKNOX1, PKP2, PKP3, PKP4, PLA2G12A, PLA2G12B, PLA2G15, PLA2G2A, PLA2G4B, PLA2G4C, PLA2G6, PLAA, PLAAT2, PLAAT3, PLAC8, PLAG1, PLAGL1, PLAGL2, PLAT,
PLAU, PLAUR, PLBD1, PLBD2, PLCB1, PLCB2, PLCB3, PLCD1, PLCD3, PLCG1, PLCG2, PLCH1, PLCL1, PLCXD1, PLCXD2, PLD1, PLD2, PLD3, PLD6, PLEC, PLEK2, PLEKHA1, PLEKHA2, PLEKHA3, PLEKHA4,
PLEKHA5, PLEKHA6, PLEKHA7, PLEKHA8, PLEKHB1, PLEKHB2, PLEKHF1, PLEKHF2, PLEKHG2, PLEKHG3, PLEKHG4, PLEKHG5, PLEKHG6, PLEKHH1, PLEKHH2, PLEKHH3, PLEKHJ1, PLEKHM1, PLEKHM2, PLEKHM3, PLEKHN1, PLEKHO2, PLG, PLGRKT, PLIN2,
PLIN3, PLIN4, PLIN5, PLK1, PLK2, PLK3, PLK4, PLLP, PLOD1, PLOD2, PLOD3, PLPBP, PLPP1, PLPP3, PLPP5, PLPP6, PLPP7, PLPPR1, PLPPR2, PLS1, PLS3, PLSCR1, PLSCR2, PLSCR3, PLSCR4,
PLTP, PLXDC1, PLXNA3, PLXNB1, PLXNB2, PLXNB3, PLXND1, PM20D2, PMAIP1, PMEL, PMEPA1, PMF1, PML, PMM1, PMM2, PMP22, PMPCA, PMPCB, PMS1, PMS2, PNCK, PNISR, PNKD, PNKP, PNMA1,
PNMA8A, PNMT, PNN, PNO1, PNP, PNPLA2, PNPLA3, PNPLA4, PNPLA6, PNPLA7, PNPLA8, PNPO, PNPT1, PNRC1, PNRC2, POC1A, POC1B, POC5, PODNL1, PODXL, PODXL2, POFUT1, POFUT2, POFUT3, POFUT4,
POGK, POGLUT1, POGLUT2, POGLUT3, POGZ, POLA1, POLA2, POLB, POLD1, POLD2, POLD3, POLD4, POLDIP2, POLDIP3, POLE, POLE2, POLE3, POLE4, POLG, POLG2, POLH, POLI, POLK, POLM, POLN,
POLQ, POLR1A, POLR1B, POLR1C, POLR1D, POLR1E, POLR1F, POLR1G, POLR1H, POLR2A, POLR2B, POLR2C, POLR2D, POLR2E, POLR2F, POLR2G, POLR2H, POLR2I, POLR2J, POLR2J3, POLR2K, POLR2L, POLR2M, POLR3A, POLR3B,
POLR3C, POLR3D, POLR3E, POLR3F, POLR3G, POLR3GL, POLR3H, POLR3K, POLRMT, POM121, POM121C, POMGNT1, POMGNT2, POMK, POMP, POMT1, POMT2, POMZP3, PON2, PON3, POP1, POP4, POP5, POP7, POPDC1,
POPDC3, POR, PORCN, POT1, POTEE, POU2AF1, POU2AF3, POU2F1, POU2F3, POU4F1, POU6F1, PPA1, PPA2, PPAN, PPARA, PPARD, PPARG, PPARGC1B, PPAT, PPCDC, PPCS, PPDPF, PPEF1, PPFIA1, PPFIA3,
PPFIA4, PPFIBP1, PPFIBP2, PPHLN1, PPIA, PPIB, PPIC, PPID, PPIE, PPIF, PPIG, PPIH, PPIL2, PPIL3, PPIL4, PPIL6, PPIP5K2, PPL, PPM1A, PPM1B, PPM1D, PPM1E, PPM1F, PPM1G, PPM1H,
PPM1J, PPM1K, PPM1L, PPM1M, PPM1N, PPME1, PPOX, PPP1CA, PPP1CB, PPP1CC, PPP1R10, PPP1R11, PPP1R12A, PPP1R12B, PPP1R12C, PPP1R13B, PPP1R13L, PPP1R14B, PPP1R14D, PPP1R15A, PPP1R15B, PPP1R16A, PPP1R16B, PPP1R18, PPP1R2,
PPP1R21, PPP1R26, PPP1R35, PPP1R37, PPP1R3B, PPP1R3C, PPP1R3D, PPP1R3E, PPP1R3F, PPP1R3G, PPP1R42, PPP1R7, PPP1R8, PPP1R9A, PPP1R9B, PPP2CA, PPP2CB, PPP2R1A, PPP2R1B, PPP2R2A, PPP2R2D, PPP2R3B, PPP2R3C, PPP2R5A, PPP2R5B,
PPP2R5C, PPP2R5D, PPP2R5E, PPP3CA, PPP3CB, PPP3CC, PPP3R1, PPP4C, PPP4R1, PPP4R2, PPP4R3A, PPP4R3B, PPP4R4, PPP5C, PPP5D1P, PPP6C, PPP6R1, PPP6R2, PPP6R3, PPRC1, PPT1, PPT2, PPTC7, PPWD1, PQBP1,
PRADC1, PRAF2, PRAG1, PRC1, PRCC, PRCD, PRCP, PRDM1, PRDM10, PRDM11, PRDM15, PRDM16, PRDM2, PRDM4, PRDX1, PRDX2, PRDX3, PRDX4, PRDX5, PRDX6, PREB, PRELID1, PRELID2, PRELID3A, PREP,
PREPL, PREX1, PRF1, PRH1, PRICKLE3, PRICKLE4, PRIM1, PRIM2, PRIMA1, PRIMPOL, PRKAA2, PRKAB1, PRKAB2, PRKACA, PRKACB, PRKAG1, PRKAG2, PRKAR1A, PRKAR1B, PRKAR2A, PRKAR2B, PRKCA, PRKCB, PRKCD, PRKCE,
PRKCG, PRKCH, PRKCI, PRKCQ, PRKCSH, PRKCZ, PRKD1, PRKD2, PRKD3, PRKDC, PRKG1, PRKG2, PRKN, PRKRA, PRKRIP1, PRMT1, PRMT2, PRMT2IP, PRMT3, PRMT5, PRMT6, PRMT7, PRMT9, PRNP, PROC,
PROCA1, PRODH2, PROKR1, PROM1, PRORP, PROS1, PROSER1, PROSER2, PROSER3, PROX1, PROZ, PRP4K, PRPF18, PRPF19, PRPF3, PRPF31, PRPF38A, PRPF38B, PRPF39, PRPF4, PRPF40A, PRPF40B, PRPF6, PRPF8, PRPS1,
PRPS2, PRPSAP1, PRPSAP2, PRR11, PRR12, PRR13, PRR14, PRR14L, PRR15, PRR16, PRR22, PRR3, PRR36, PRR4, PRR5, PRR5-ARHGAP8, PRR7, PRRC1, PRRC2A, PRRC2B, PRRC2C, PRRG1, PRRG2, PRRG4, PRRT1,
PRRT1B, PRRT2, PRRT3, PRRT4, PRSS12, PRSS16, PRSS21, PRSS27, PRSS50, PRSS8, PRTFDC1, PRTG, PRUNE1, PRXL2A, PRXL2B, PRXL2C, PSAT1, PSCA, PSD, PSD3, PSD4, PSEN1, PSEN2, PSENEN, PSIP1,
PSKH1, PSMA1, PSMA2, PSMA3, PSMA4, PSMA5, PSMA6, PSMA7, PSMB10, PSMB2, PSMB3, PSMB4, PSMB6, PSMB7, PSMB8, PSMB9, PSMC1, PSMC2, PSMC3, PSMC3IP, PSMC4, PSMC5, PSMC6, PSMD1, PSMD10,
PSMD11, PSMD12, PSMD13, PSMD14, PSMD2, PSMD3, PSMD4, PSMD5, PSMD6, PSMD7, PSMD8, PSMD9, PSME1, PSME2, PSME3, PSME3IP1, PSME4, PSMF1, PSMG1, PSMG2, PSMG3, PSMG4, PSORS1C1, PSPC1, PSPH,
PSRC1, PSTK, PSTPIP1, PSTPIP2, PTAR1, PTBP1, PTBP2, PTBP3, PTCD1, PTCD2, PTCD3, PTCH1, PTCH2, PTDSS1, PTDSS2, PTEN, PTER, PTGER1, PTGER3, PTGES2, PTGES3, PTGES3L, PTGFRN, PTGR2, PTGR3,
PTHLH, PTK2, PTK2B, PTK7, PTMA, PTMS, PTOV1, PTP4A1, PTP4A2, PTP4A3, PTPA, PTPDC1, PTPMT1, PTPN1, PTPN11, PTPN12, PTPN14, PTPN18, PTPN2, PTPN21, PTPN23, PTPN4, PTPN6, PTPN9, PTPRA,
PTPRB, PTPRD, PTPRF, PTPRG, PTPRH, PTPRJ, PTPRK, PTPRM, PTPRN2, PTPRS, PTPRU, PTRH1, PTRH2, PTRHD1, PTS, PTTG1, PTTG1IP, PUDP, PUF60, PUM1, PUM2, PUM3, PURA, PURB, PURG,
PUS1, PUS10, PUS7, PUS7L, PUSL1, PVR, PWP1, PWP2, PWWP2A, PWWP2B, PWWP3A, PXDC1, PXK, PXMP2, PXN, PXT1, PXYLP1, PYCR1, PYCR2, PYCR3, PYGB, PYGL, PYGM, PYGO2, PYM1,
PYROXD1, PYROXD2, PYURF, PYY, QARS1, QDPR, QKI, QNG1, QPCTL, QPRT, QRICH1, QRSL1, QSER1, QSOX1, QSOX2, QTGAL, QTMAN, QTRT1, R3HCC1, R3HCC1L, R3HDM1, R3HDM2, R3HDM4, RAB10, RAB11A,
RAB11B, RAB11FIP1, RAB11FIP2, RAB11FIP3, RAB11FIP4, RAB11FIP5, RAB12, RAB13, RAB14, RAB15, RAB17, RAB18, RAB1A, RAB1B, RAB20, RAB22A, RAB23, RAB24, RAB26, RAB27A, RAB28, RAB29, RAB2A, RAB2B, RAB30,
RAB31, RAB32, RAB33B, RAB35, RAB37, RAB3A, RAB3B, RAB3C, RAB3D, RAB3GAP1, RAB3GAP2, RAB3IL1, RAB3IP, RAB40B, RAB40C, RAB42, RAB43, RAB4A, RAB4B, RAB5A, RAB5B, RAB5C, RAB5IF, RAB6A, RAB6B,
RAB7A, RAB8A, RAB8B, RAB9A, RABAC1, RABEP1, RABEP2, RABEPK, RABGAP1, RABGAP1L, RABGEF1, RABGGTA, RABGGTB, RABIF, RABL2A, RABL2B, RABL3, RABL6, RAC1, RAC2, RAC3, RACGAP1, RACK1, RAD1, RAD17,
RAD18, RAD21, RAD21L1, RAD23A, RAD23B, RAD50, RAD51, RAD51AP1, RAD51AP2, RAD51C, RAD51D, RAD52, RAD54B, RAD54L, RAD9A, RAD9B, RADIL, RADX, RAE1, RAET1G, RAF1, RAG1, RAI1, RAI14, RALA,
RALB, RALBP1, RALGAPA1, RALGAPA2, RALGAPB, RALGDS, RALGPS1, RALGPS2, RALY, RAMP1, RAMP2, RAN, RANBP1, RANBP10, RANBP2, RANBP3, RANBP6, RANBP9, RANGAP1, RANGRF, RAP1A, RAP1B, RAP1GAP, RAP1GAP2, RAP1GDS1,
RAP2A, RAP2B, RAP2C, RAPGEF1, RAPGEF2, RAPGEF3, RAPGEF5, RAPGEF6, RAPGEFL1, RAPH1, RARA, RARB, RARG, RARRES2, RARS1, RARS2, RASA1, RASA2, RASA3, RASAL2, RASD1, RASD2, RASGEF1B, RASGEF1C, RASGRF1,
RASGRF2, RASGRP2, RASGRP3, RASIP1, RASL10B, RASL11A, RASL11B, RASSF1, RASSF4, RASSF5, RASSF7, RASSF8, RAVER1, RAVER2, RB1, RB1CC1, RBAK, RBAK-RBAKDN, RBBP4, RBBP5, RBBP6, RBBP7, RBBP8, RBBP9, RBCK1,
RBFA, RBFOX2, RBIS, RBKS, RBL1, RBL2, RBM10, RBM11, RBM12, RBM12B, RBM14, RBM15, RBM15B, RBM17, RBM18, RBM19, RBM20, RBM22, RBM23, RBM25, RBM26, RBM27, RBM28, RBM3, RBM33,
RBM34, RBM38, RBM39, RBM4, RBM42, RBM43, RBM45, RBM48, RBM4B, RBM5, RBM6, RBM7, RBM8A, RBMS1, RBMX, RBMX2, RBMXL1, RBP1, RBP4, RBPJ, RBPMS, RBSN, RBX1, RC3H1, RC3H2,
RCAN1, RCAN3, RCBTB1, RCBTB2, RCC1, RCC1L, RCC2, RCCD1, RCE1, RCHY1, RCL1, RCN1, RCN2, RCN3, RCOR1, RCOR2, RCOR3, RCSD1, RDH10, RDH11, RDH13, RDH14, RDM1, RDX, REC114,
REC8, RECK, RECQL, RECQL4, RECQL5, REDIC1, REEP2, REEP3, REEP4, REEP5, REEP6, REL, RELA, RELB, RELCH, RELL1, RELL2, RELN, RELT, REN, RENBP, REPIN1, REPS1, RER1, RERE,
RERG, RESF1, REST, RETREG2, RETREG3, RETSAT, REV1, REV3L, REX1BD, REXO1, REXO2, REXO4, REXO5, RFC1, RFC2, RFC3, RFC4, RFC5, RFESD, RFFL, RFK, RFLNA, RFNG, RFPL4B, RFT1,
RFWD3, RFX1, RFX2, RFX3, RFX5, RFX7, RFXANK, RFXAP, RGCC, RGL1, RGL2, RGL3, RGMB, RGP1, RGPD8, RGR, RGS10, RGS12, RGS14, RGS19, RGS2, RGS20, RGS3, RGS5, RGS9,
RGS9BP, RHAG, RHBDD1, RHBDD2, RHBDD3, RHBDF1, RHBDF2, RHBG, RHCE, RHEB, RHEBL1, RHNO1, RHOA, RHOB, RHOBTB1, RHOBTB2, RHOBTB3, RHOC, RHOD, RHOF, RHOG, RHOH, RHOQ, RHOT1, RHOT2,
RHOV, RHPN1, RHPN2, RIBC1, RIC1, RIC8A, RIC8B, RICTOR, RIDA, RIF1, RILP, RILPL1, RILPL2, RIMKLB, RIMOC1, RIMS3, RIN3, RING1, RINT1, RIOK1, RIOK2, RIOK3, RIOX1, RIOX2, RIPK1,
RIPK2, RIPK4, RIPOR1, RIT1, RITA1, RLF, RLIG1, RLIM, RMC1, RMDN1, RMDN2, RMDN3, RMI1, RMI2, RMND1, RMND5A, RMND5B, RMP64, RNASE11, RNASE4, RNASEH1, RNASEH2A, RNASEH2B, RNASEH2C, RNASEK,
RNASEK-C17orf49, RNASET2, RND1, RNF10, RNF103, RNF11, RNF111, RNF113A, RNF114, RNF115, RNF121, RNF122, RNF123, RNF126, RNF13, RNF130, RNF138, RNF139, RNF14, RNF141, RNF144A, RNF144B, RNF145, RNF146, RNF149,
RNF152, RNF157, RNF166, RNF167, RNF168, RNF169, RNF17, RNF170, RNF175, RNF181, RNF182, RNF185, RNF187, RNF19A, RNF19B, RNF2, RNF20, RNF207, RNF208, RNF213, RNF214, RNF215, RNF216, RNF217, RNF220,
RNF225, RNF227, RNF24, RNF25, RNF26, RNF31, RNF32, RNF34, RNF38, RNF4, RNF40, RNF41, RNF43, RNF44, RNF6, RNF7, RNF8, RNFT1, RNFT2, RNGTT, RNH1, RNLS, RNMT, RNPC3, RNPEP,
RNPEPL1, RNPS1, RO60, ROBO1, ROBO3, ROCK1, ROCK2, ROGDI, ROM1, ROMO1, ROPN1L, ROR1, ROR2, RORA, RORC, RP2, RP9, RPA1, RPA2, RPA3, RPAIN, RPAP1, RPAP2, RPAP3, RPE,
RPF1, RPF2, RPGR, RPGRIP1, RPGRIP1L, RPH3AL, RPIA, RPL10, RPL10A, RPL11, RPL12, RPL13, RPL13A, RPL14, RPL15, RPL17, RPL17-C18orf32, RPL18, RPL18A, RPL19, RPL21, RPL22, RPL22L1, RPL23, RPL23A,
RPL24, RPL26, RPL26L1, RPL27, RPL27A, RPL28, RPL29, RPL3, RPL30, RPL31, RPL32, RPL35, RPL36, RPL36A, RPL36A-HNRNPH2, RPL36AL, RPL37, RPL37A, RPL39, RPL39L, RPL3L, RPL4, RPL41, RPL5, RPL6,
RPL7, RPL7A, RPL7L1, RPL8, RPL9, RPLP0, RPLP1, RPLP2, RPN1, RPN2, RPP14, RPP21, RPP25L, RPP30, RPP38, RPP40, RPRD1A, RPRD1B, RPRD2, RPRML, RPS10, RPS10-NUDT3, RPS11, RPS12, RPS13,
RPS14, RPS15, RPS15A, RPS16, RPS17, RPS18, RPS19, RPS19BP1, RPS2, RPS20, RPS21, RPS23, RPS24, RPS25, RPS26, RPS27, RPS27A, RPS27L, RPS28, RPS29, RPS3, RPS3A, RPS4X, RPS4Y1, RPS5,
RPS6, RPS6KA1, RPS6KA3, RPS6KA4, RPS6KA5, RPS6KB1, RPS6KB2, RPS6KC1, RPS6KL1, RPS7, RPS8, RPS9, RPSA, RPTOR, RPUSD1, RPUSD2, RPUSD3, RPUSD4, RRAD, RRAGA, RRAGB, RRAGD, RRAS, RRAS2, RRBP1,
RREB1, RRM1, RRM2, RRM2B, RRN3, RRP1, RRP12, RRP15, RRP1B, RRP36, RRP7A, RRP8, RRP9, RRS1, RSAD1, RSAD2, RSBN1, RSBN1L, RSF1, RSL1D1, RSL24D1, RSPH1, RSPH14, RSPH3, RSPH9,
RSPRY1, RSRC1, RSRC2, RSRP1, RSU1, RTCA, RTCB, RTEL1, RTEL1-TNFRSF6B, RTF1, RTF2, RTKN, RTKN2, RTL10, RTL8A, RTL8C, RTN2, RTN3, RTN4, RTN4IP1, RTN4RL2, RTRAF, RTTN, RUBCN, RUBCNL,
RUFY1, RUFY2, RUFY3, RUMY1, RUMY2, RUNDC1, RUNX1, RUNX2, RUNX3, RUSC1, RUSC2, RUSF1, RUVBL1, RUVBL2, RWDD1, RWDD2A, RWDD2B, RWDD3, RWDD4, RXRA, RXRB, RXYLT1, RYBP, RYK, RYR1,
S100A1, S100A10, S100A11, S100A13, S100A14, S100A16, S100A2, S100A4, S100A6, S100P, S100PBP, S1PR1, S1PR2, S1PR4, SAAL1, SAC3D1, SACK1A, SACK1D, SACK1E, SACK1G, SACK1H, SACM1L, SACS, SAE1, SAFB,
SAFB2, SALL1, SALL2, SAMD10, SAMD13, SAMD15, SAMD3, SAMD4A, SAMD4B, SAMD8, SAMHD1, SAMM50, SAMSN1, SAMTOR, SANBR, SAP130, SAP18, SAP30, SAP30BP, SAP30L, SAPCD2, SAR1A, SAR1B, SARAF, SARDH,
SARM1, SARS1, SARS2, SART1, SART3, SASS6, SAT1, SAT2, SATB2, SAV1, SAXO1, SAXO2, SAXO5, SAXO6, SAYSD1, SBDS, SBF1, SBF2, SBNO1, SBNO2, SC5D, SCAF1, SCAF11, SCAF4, SCAF8,
SCAI, SCAMP1, SCAMP2, SCAMP3, SCAMP4, SCAMP5, SCAND1, SCAND3, SCAP, SCAPER, SCARB1, SCARB2, SCARF1, SCARF2, SCCPDH, SCD, SCFD1, SCFD2, SCG5, SCIN, SCLT1, SCLY, SCMH1, SCML2, SCN1B,
SCN5A, SCN8A, SCN9A, SCNM1, SCNN1A, SCNN1D, SCO1, SCO2, SCOC, SCP2, SCPEP1, SCRIB, SCRN1, SCRN2, SCRN3, SCYL1, SCYL2, SCYL3, SDAD1, SDC1, SDC2, SDC4, SDCBP, SDCBP2, SDCCAG8,
SDE2, SDF2, SDF2L1, SDF4, SDHA, SDHAF1, SDHAF2, SDHAF3, SDHAF4, SDHB, SDHC, SDHD, SDK1, SDR39U1, SDR42E1, SDSL, SEC11A, SEC11C, SEC13, SEC14L1, SEC14L2, SEC14L5, SEC16A, SEC22A, SEC22B,
SEC22C, SEC23A, SEC23B, SEC23IP, SEC24A, SEC24B, SEC24C, SEC24D, SEC31A, SEC61A1, SEC61A2, SEC61B, SEC61G, SEC62, SEC63, SECISBP2, SECISBP2L, SECTM1, SEH1L, SEL1L, SEL1L2, SELENBP1, SELENOF, SELENOH, SELENOI,
SELENOK, SELENOM, SELENON, SELENOO, SELENOP, SELENOS, SELENOT, SELENOW, SELPLG, SEM1, SEMA3A, SEMA3B, SEMA3C, SEMA3F, SEMA3G, SEMA4A, SEMA4B, SEMA4C, SEMA4F, SEMA4G, SEMA6A, SEMA6B, SEMA6C, SEMA7A, SENP1,
SENP2, SENP3, SENP5, SENP6, SENP7, SENP8, SEPHS1, SEPSECS, SEPTIN1, SEPTIN10, SEPTIN11, SEPTIN2, SEPTIN4, SEPTIN7, SEPTIN8, SEPTIN9, SERAC1, SERBP1, SERF2, SERGEF, SERHL2, SERINC1, SERINC2, SERINC3, SERINC4,
SERINC5, SERP1, SERPINA11, SERPINA3, SERPINA5, SERPINA7, SERPINB1, SERPINB6, SERPINB8, SERPINB9, SERPINE1, SERPINF1, SERPINH1, SERPINI1, SERTAD1, SERTAD2, SERTAD3, SESN1, SESN2, SESN3, SESTD1, SET, SETBP1, SETD1B, SETD2,
SETD3, SETD4, SETD5, SETD6, SETD7, SETD9, SETDB2, SETMAR, SETX, SEZ6L2, SF1, SF3A1, SF3A2, SF3A3, SF3B1, SF3B2, SF3B3, SF3B4, SF3B5, SF3B6, SFI1, SFMBT1, SFN, SFPQ, SFR1,
SFRP4, SFSWAP, SFT2D2, SFT2D3, SFTA2, SFXN1, SFXN2, SFXN3, SFXN4, SFXN5, SGCB, SGCE, SGK1, SGK3, SGMS1, SGMS2, SGO1, SGO2, SGPL1, SGPP1, SGSH, SGSM1, SGSM2, SGSM3, SGTA,
SGTB, SH2B1, SH2B2, SH2B3, SH2D2A, SH2D3A, SH2D3C, SH2D4A, SH2D6, SH2D7, SH3BGR, SH3BGRL2, SH3BGRL3, SH3BP1, SH3BP2, SH3BP4, SH3BP5, SH3BP5L, SH3D19, SH3GL1, SH3GL3, SH3GLB1, SH3GLB2, SH3KBP1, SH3PXD2A,
SH3PXD2B, SH3RF1, SH3RF2, SH3TC1, SH3YL1, SHANK2, SHARPIN, SHB, SHBG, SHC1, SHC2, SHC4, SHCBP1, SHF, SHFL, SHH, SHISA4, SHISA5, SHISA8, SHKBP1, SHLD1, SHLD2, SHLD3, SHMT1, SHMT2,
SHOC2, SHOX2, SHPK, SHPRH, SHQ1, SHROOM1, SHTN1, SIAE, SIAH1, SIAH2, SIDT2, SIGIRR, SIGMAR1, SIK2, SIK3, SIKE1, SIL1, SIMC1, SIN3A, SIN3B, SINHCAF, SIPA1, SIPA1L1, SIPA1L3, SIRAL1,
SIRAL2, SIRPA, SIRT1, SIRT2, SIRT3, SIRT5, SIRT6, SIRT7, SIVA1, SIX1, SIX4, SIX5, SKA1, SKA2, SKA3, SKAP2, SKI, SKIC2, SKIC3, SKIC8, SKIDA1, SKIL, SKP1, SKP2, SLA,
SLAIN1, SLAIN2, SLBP, SLC10A3, SLC10A7, SLC11A1, SLC11A2, SLC12A2, SLC12A4, SLC12A5, SLC12A6, SLC12A7, SLC12A8, SLC12A9, SLC13A3, SLC13A5, SLC15A4, SLC16A1, SLC16A10, SLC16A13, SLC16A3, SLC16A5, SLC16A6, SLC16A7, SLC16A8,
SLC16A9, SLC17A1, SLC17A5, SLC17A7, SLC17A9, SLC18B1, SLC19A1, SLC19A2, SLC19A3, SLC1A4, SLC1A5, SLC20A1, SLC20A2, SLC22A11, SLC22A17, SLC22A23, SLC22A31, SLC22A4, SLC22A5, SLC23A1, SLC23A2, SLC24A1, SLC25A1, SLC25A11, SLC25A12,
SLC25A14, SLC25A15, SLC25A16, SLC25A17, SLC25A19, SLC25A20, SLC25A21, SLC25A22, SLC25A23, SLC25A24, SLC25A25, SLC25A26, SLC25A28, SLC25A29, SLC25A3, SLC25A30, SLC25A32, SLC25A33, SLC25A35, SLC25A36, SLC25A37, SLC25A39, SLC25A4, SLC25A40, SLC25A42,
SLC25A43, SLC25A44, SLC25A45, SLC25A46, SLC25A48, SLC25A5, SLC25A51, SLC25A52, SLC25A53, SLC25A6, SLC26A1, SLC26A10P, SLC26A11, SLC26A2, SLC26A4, SLC26A6, SLC27A1, SLC27A2, SLC27A3, SLC27A4, SLC27A5, SLC27A6, SLC29A1, SLC29A2, SLC29A3
